microRNA set: positive regulation of translational initiation by iron (GO:0045994)
Species: Mus musculus
Database: miEAA, GO Annotations indirect mature

microRNAs (6):
- mmu-miR-125b-5p
- mmu-miR-19a-3p
- mmu-miR-296-3p
- mmu-miR-298-5p
- mmu-miR-351-5p
- mmu-miR-7b-5p
